Organism: Mus musculus
Source: Gene Ontology annotations
Aspect: biological process
Evidence codes: IBA biological aspect of ancestor; IDA direct assay; IEA electronic annotation; IGI genetic interaction; IMP mutant phenotype; ISO sequence orthology; ISS sequence or structural similarity; TAS traceable author statement

Genes annotated directly (41):
- Acvr1 (activin A receptor, type 1): acts upstream of or within, IMP (occurs in outflow tract) PMID:17078885; IMP (occurs in aortico-pulmonary spiral septum) PMID:17078885
- Ahr (aryl-hydrocarbon receptor): involved in, IMP PMID:10973493
- Angpt1 (angiopoietin 1): involved in, TAS PMID:20299672
- Col4a1 (collagen, type IV, alpha 1): involved in, IEA; ISO
- Ctnnb1 (catenin beta 1): acts upstream of or within, IMP PMID:12975353; IMP (occurs in retina blood vessel) PMID:19154719
- Cxcl12 (C-X-C motif chemokine ligand 12): acts upstream of or within, IMP (occurs in arterial system) PMID:15626744; IMP (occurs in midgut) PMID:15626744
- Cxcr4 (C-X-C motif chemokine receptor 4): acts upstream of or within, IMP (occurs in arterial system) PMID:15626744; IMP (occurs in midgut) PMID:15626744
- Dll4 (delta like canonical Notch ligand 4): involved in, IMP PMID:15466159
- Edn1 (endothelin 1): acts upstream of or within, IMP (occurs in branchial arch artery) PMID:7615798 | involved in, IMP PMID:23933587
- Ednra (endothelin receptor type A): acts upstream of or within, IGI with Foxc2 (occurs in dorsal aorta) PMID:15664398 | involved in, IMP PMID:23933587
- Eng (endoglin): involved in, IMP PMID:10348742
- Fgf8 (fibroblast growth factor 8): acts upstream of or within, IGI with Gbx2 (occurs in 4th arch artery) PMID:15996652; IGI with Gbx2 (occurs in 6th arch artery) PMID:15996652
- Flt1 (FMS-like tyrosine kinase 1): acts upstream of or within, IMP PMID:14982871
- Foxc2 (forkhead box C2): acts upstream of or within, IGI with Ednra (occurs in dorsal aorta) PMID:15664398
- Gbx2 (gastrulation brain homeobox 2): acts upstream of or within, IGI with Fgf8 (occurs in 4th arch artery) PMID:15996652; IGI with Fgf8 (occurs in 6th arch artery) PMID:15996652; IMP (occurs in 4th arch artery) PMID:15996652; IMP (occurs in 6th arch artery) PMID:15996652
- Gdf2 (growth differentiation factor 2): involved in, IDA PMID:20406889; IEA; ISO
- Gna13 (guanine nucleotide binding protein, alpha 13): acts upstream of or within, IMP (occurs in cardiovascular system) PMID:15919816; IMP (occurs in extraembryonic vascular system) PMID:15919816
- Ihh (Indian hedgehog): acts upstream of or within, IMP PMID:15689378 | involved in, IEA
- Kdr (kinase insert domain protein receptor): acts upstream of or within, ISO
- Lef1 (lymphoid enhancer binding factor 1): acts upstream of or within, IMP (occurs in retina blood vessel) PMID:19154719
- Nfatc3 (nuclear factor of activated T cells, cytoplasmic, calcineurin dependent 3): acts upstream of or within, IGI with Nfatc4 (occurs in cardiovascular system) PMID:11439183; IGI with Nfatc4 (occurs in extraembryonic vascular system) PMID:11439183
- Nfatc4 (nuclear factor of activated T cells, cytoplasmic, calcineurin dependent 4): acts upstream of or within, IGI with Nfatc3 (occurs in cardiovascular system) PMID:11439183; IGI with Nfatc3 (occurs in extraembryonic vascular system) PMID:11439183
- Notch4 (notch 4): involved in, IMP PMID:11344305
- Nrarp (Notch-regulated ankyrin repeat protein): acts upstream of or within, IMP (occurs in retina blood vessel) PMID:19154719; ISS | involved in, IBA
- Nrp1 (neuropilin 1): acts upstream of or within, IMP (occurs in limb) PMID:17428830 | involved in, IMP PMID:21852397; IMP (part of hindbrain development; occurs in endothelial cell) PMID:23315162; IMP (occurs in hindbrain; occurs in retina) PMID:24401374
- Pitx2 (paired-like homeodomain transcription factor 2): acts upstream of or within, IMP (occurs in arch of aorta) PMID:12397115; IMP (occurs in pulmonary vein) PMID:12397115
- Plxnd1 (plexin D1): acts upstream of or within, IMP (occurs in 3rd arch artery) PMID:15239958; IMP (occurs in 4th arch artery) PMID:15239958; IMP (occurs in 6th arch artery) PMID:15239958; IMP PMID:23918385
- Ppp3r1 (protein phosphatase 3, regulatory subunit B, alpha isoform (calcineurin B, type I)): acts upstream of or within, IMP (occurs in cardiovascular system) PMID:11439183; IMP (occurs in extraembryonic vascular system) PMID:11439183
- Rbm15 (RNA binding motif protein 15): acts upstream of or within, IMP (occurs in extraembryonic vascular system) PMID:18981216
- Sema3e (sema domain, immunoglobulin domain (Ig), short basic domain, secreted, (semaphorin) 3E): involved in, IMP PMID:15550623
- Sema5a (sema domain, seven thrombospondin repeats (type 1 and type 1-like), transmembrane domain (TM) and short cytoplasmic domain, (semaphorin) 5A): acts upstream of or within, IMP (occurs in cardinal vein) PMID:15743826
- Sfrp2 (secreted frizzled-related protein 2): involved in, IDA PMID:19458075
- Shh (sonic hedgehog signaling molecule): acts upstream of or within, IMP (occurs in 1st arch artery) PMID:15936751; IMP (occurs in 2nd arch artery) PMID:15936751; IMP (occurs in 3rd arch artery) PMID:15936751 | involved in, IEA
- Srf (serum response factor): acts upstream of or within, IMP (occurs in cardiovascular system) PMID:18804439
- Stk4 (serine/threonine kinase 4): acts upstream of or within, IGI with Stk3 (occurs in cardiovascular system) PMID:19786569; IGI with Stk3 (occurs in extraembryonic vascular system) PMID:19786569
- Tbx1 (T-box 1): involved in, TAS PMID:20299672
- Tbx20 (T-box 20): acts upstream of or within, IMP (occurs in yolk sac) PMID:15843414
- Tek (TEK receptor tyrosine kinase): involved in, TAS PMID:20299672
- Tgfbr2 (transforming growth factor, beta receptor II): acts upstream of or within, IMP (occurs in heart) PMID:17078885
- Vangl2 (VANGL planar cell polarity 2): involved in, TAS PMID:20299672
- Vegfa (vascular endothelial growth factor A): acts upstream of or within, IMP (occurs in limb) PMID:17428830; IMP (occurs in hindbrain) PMID:17428830; ISO | involved in, IEA; ISO

GO term: branching involved in blood vessel morphogenesis
The process of coordinated growth and sprouting of blood vessels giving rise to the organized vascular system.
Identifier: GO:0001569
Parent terms: is a branching morphogenesis of an epithelial tube; part of angiogenesis
